# microtubule minus-end (GO:0036449)

Organism: Mus musculus
Source: miEAA, GO Annotations indirect mature

microRNAs (27):
- mmu-let-7b-5p
- mmu-miR-1192
- mmu-miR-136-5p
- mmu-miR-15a-5p
- mmu-miR-1896
- mmu-miR-19b-3p
- mmu-miR-223-3p
- mmu-miR-297b-3p
- mmu-miR-301b-3p
- mmu-miR-3064-5p
- mmu-miR-3085-3p
- mmu-miR-3087-3p
- mmu-miR-3113-5p
- mmu-miR-3470a
- mmu-miR-34b-5p
- mmu-miR-425-5p
- mmu-miR-466a-3p
- mmu-miR-466d-3p
- mmu-miR-466e-3p
- mmu-miR-466l-3p
- mmu-miR-466n-3p
- mmu-miR-467g
- mmu-miR-495-3p
- mmu-miR-5123
- mmu-miR-582-5p
- mmu-miR-669m-3p
- mmu-miR-7b-5p
